GO0046034 atp metabolic process
Homo sapiens, miEAA, miRWalk GO mature

microRNAs (14):
hsa-miR-124-3p, hsa-miR-17-5p, hsa-miR-221-3p, hsa-miR-24-3p, hsa-miR-26b-5p, hsa-miR-30a-5p, hsa-miR-320a-3p, hsa-miR-324-5p, hsa-miR-330-5p, hsa-miR-425-5p, hsa-miR-615-3p, hsa-miR-769-5p, hsa-miR-92a-3p, hsa-miR-93-5p
